Organism: Mus musculus
Source: Gene Ontology annotations
Aspect: biological process
Evidence codes: IDA direct assay; IEA electronic annotation; ISO sequence orthology

Genes annotated directly (5):
- Eif4g1 (eukaryotic translation initiation factor 4, gamma 1): involved in, ISO
- Pias1 (protein inhibitor of activated STAT 1): involved in, IDA PMID:16600910
- Rab38 (RAB38, member RAS oncogene family): involved in, ISO; IEA
- Snca (synuclein, alpha): involved in, ISO
- Vps35 (VPS35 retromer complex component): involved in, IEA; ISO

Further genes annotated to more specific terms (79):
Cib1, Ephb2, Efcab7, Kcnj11, Sqstm1, Epb41, Epha3, Ephb1, Atp2b4, Myo5a, Cacng2, Rab11fip2, Akt1, Epha2, Atp2c1, Epb41l2, Rer1, Trem2, Nrxn1, Rangrf, Rab11a, Nkd2, Numa1, Cnpy4, Myo5b,
Wnt3a, Cd36, Kif5b, Pkp1, Cln3, Ppp1r9b, Sorbs1, Gper1, Commd1, Dsg1b, Stac3, Gnai1, Clip3, Stac2, Wnk3, Grip1, Dlg1, Prnp, Ramp3, Tnf, Pdpk1, Zdhhc5, Lrp1, Zdhhc2, Lgals3,
Arhgef16, Egfr, Stac, Dsg1a, Acsl3, Actr3, Prkci, Ezr, Pgrmc1, Sptbn1, Pls1, Stx3, Prkaca, Rhog, Rack1, Gpsm2, Ptpn9, Agr2, Itgb1, Stx4a, Akap5, Itga3, Dsg1c, Dpp6, Dpp10,
Cnst, Vil1, Lyn, Arf6

GO term: positive regulation of protein localization to cell periphery
Any process that activates or increases the frequency, rate or extent of protein localization to cell periphery.
Identifier: GO:1904377
Synonyms: up regulation of protein localization to cell periphery; up-regulation of protein localization to cell periphery; upregulation of protein localization to cell periphery
Parent terms: is a positive regulation of protein localization; is a regulation of protein localization to cell periphery
Regulates: positively regulates protein localization to cell periphery
Child terms with annotated genes: positive regulation of protein localization to plasma membrane (72); positive regulation of protein localization to ciliary membrane (1); positive regulation of protein localization to basolateral plasma membrane (1); positive regulation of protein localization to cell cortex (6)
